Organism: Homo sapiens
Source: DSigDB
Evidence: text mining of abstracts

Genes named with it (21):
- P2RY6 (pyrimidinergic receptor P2Y6): PMID 21042789, 23793102, 23793102, 21398613, 23941325, 23941325
- PRRT2 (proline rich transmembrane protein 2): PMID 21567128, 20450878, 22095787, 23723068, 20630102
- UGT1A10 (UDP glucuronosyltransferase family 1 member A10): PMID 24453052, 24694608, 21859377, 21859377, 21859377, 22382330
- OPTN (optineurin): PMID 20806016, 20083671, 24278446, 24278446, 21512170, 21512170
- APRT (adenine phosphoribosyltransferase): PMID 21074248, 22423104, 21437009, 24697693, 20809998, 24705537
- CYP2C8 (cytochrome P450 family 2 subfamily C member 8): PMID 20600538, 20600538, 21113494, 21113494, 23628428, 23628428
- HRH4 (histamine receptor H4): PMID 20345417, 21821827, 20446735, 19902968, 23908386, 21401495
- CUX1 (cut like homeobox 1): PMID 21570943, 21628579, 20711856, 20188440, 23721485, 24705537
- GYPE (glycophorin E (MNS blood group)): PMID 21443631, 23148825, 23148825, 22452455, 24647682, 20008039
- CYGB (cytoglobin): PMID 24292054, 22445377, 19938878, 22679214, 24961110, 20461738
- WDTC1 (WD and tetratricopeptide repeats 1): PMID 23196182, 22674620, 21296070, 21586362, 22991416, 21570943
- POMGNT2 (protein O-linked mannose N-acetylglucosaminyltransferase 2 (beta 1,4-)): PMID 23954365, 22056345, 22342090, 20631319, 24459149, 22223604
- AURKB (aurora kinase B): PMID 22445377, 22293344, 23628428, 22450351, 24046331, 21780761
- PRDX2 (peroxiredoxin 2): PMID 24712832, 23362118, 20450878, 22102167, 23723068, 23723068
- REG3A (regenerating family member 3 alpha): PMID 20002522, 20002522, 22890994, 22423104, 22423104, 24697693
- UGT2B7 (UDP glucuronosyltransferase family 2 member B7): PMID 20124396, 22293344, 23720652, 22878261, 21673130, 21780761
- CASP3 (caspase 3): PMID 21042789, 20144676, 23628428, 23341905, 22747580
- MTG1 (mitochondrial ribosome associated GTPase 1): PMID 22528139, 20602229, 22751662, 21035424, 22112688, 20974280
- IL6 (interleukin 6): PMID 20050854, 21512170, 21641579, 21641579, 25020461
- P2RY2 (purinergic receptor P2Y2): PMID 23793102, 22991416, 20806016, 19781676, 24263968, 20423703
- ATP8A2 (ATPase phospholipid transporting 8A2): PMID 21056596, 22674620, 22528139, 24952377, 24667660, 21296070

Compound: Uridine 5'-diphosphate
